Organism: Mus musculus
Source: Enrichr library MGI Mammalian Phenotype 2017
Set type: genes associated with a phenotype

Genes (116):
Adamts7, Adcyap1, Adcyap1r1, Akap5, Apba2, Arid3a, Arx, Aspa, Atp1a3, Avpr1a, B3galt2, B3gnt2, Bace1, Bltp1, Brinp1, C12ORF10, C1ql3, C3, Cacna1b, Camk2a, Camk2b, Camk4, Cckbr, Cdkl5, Chl1,
Chrna7, Chrnb2, Chst14, Clcn6, Cnih1, Crebbp, Crebrf, Crem, Crhr1, Csgalnact1, Csk, Dcaf10, Ddr1, Disc1, Dlg4, Dnajc5g, Dnajc9, Drd2, Drd3, Dtnbp1, Dusp1, Ehmt1, Elfn1, Faah, Fam3d,
Fmr1, Fos, Fosb, Gabrd, Gpr83, Gria1, Grin2a, Grin2b, Gtf2ird1, Hprt1, Htr1b, Htr2a, Il1r1, Itpr3, Jakmip1, Kcnj11, Lmtk3, Lpar5, Lsamp, Mapk8ip2, Mapt, Mchr1, Mecp2, Mmp24, Psap,
Myh1, Ndst3, Nlrp6, Npas3, Npy2r, Ophn1, Ovol1, Pcsk1n, Pde4b, Pdyn, Pitx3, Plat, Prkcg, Prkcz, Ptpra, Rab24, Rln3, S100a1, Septin5, Shank3, Slc4a10, Snap91, Stx1a, Synpo, Tac1,
Tacr1, Tdo2, THUMPD3-AS1, Tlr3, Tnc, Tppp, Trpc4, Trpc5, Trpv1, Tsc1, Tuba1a, Vamp2, Wasf1, Ywhaz, Zfp42, Zfp521

Gene set: MP:0001364 decreased anxiety-related response
